microRNA: hsa-miR-92b-3p (part 2 of 3)
Species: Homo sapiens
Database: DIANA-TarBase v9

Targets supported by HITS-CLIP, continued:
ARL16, GNAI2, TLE4, MME, WASHC5, TMEM163, MTRR, SRSF7, FAR2, KCNJ6, PROSER3, TLR2, MBD5, KIF5C, RPS6KA5, EXOSC6, DGKI, MID2, ARAP2, VWC2, HDX, DTWD1, ENSG00000266953, KNG1, GPR161,
ZNF527, QTMAN, EFCAB11, ENSG00000285558, POU6F2, H2BC21, RBM22, TSNARE1, TEK, ENSG00000267748, BBS2, C9orf78, PARG, LANCL1, WIPI1, CD164, DLG4, PRR36, ZNF66, TMED8, TSPAN9, TFDP2, SENP3, ARL15, TMEM255A,
LZIC, MAP3K8, TAOK3, NEFM, TUBE1, TRAF6, BCL10, TSEN34, H3C4, DPP6, PRKD3, NFATC2, EFCAB13, MCHR1, INTS7, GUCY1B1, ZNF322, MAP3K3, ETFDH, GRM3, NAPEPLD, RBPMS2, JAZF1, DIMT1, PTPRG,
UBE2QL1, SRXN1, INTS4, NUCB2, PCOLCE2, LPIN2, SMIM1, LEPR, PTPN4, ROBO2, SRBD1, POLD3, CIPC, MAN2B1, TBC1D30, DNAJB7, ARHGAP31, RAD17, DDX46, SUSD4, CENPC, CTNNA3, NCOR1, TAP2, CLCA4,
ALG10B, RRAS, TRHDE, ZNF132, ENSG00000255835, STMN2, ZFTRAF1, JAGN1, CD109, SYTL5, PPP2R2B, GALNT4, MDFIC, MAPK9, SCN2B, PCDHA11, ABCD2, LHX6, ATP6V1D, MRPL43, MRM3, PIGY, DELE1, MAGEE1, STAT4,
CACNA1C, DERPC, NPEPPS, PIP4P2, TUT7, RNF207, EFHD2, SLC16A14, CDCA2, STK3, ENSG00000256500, VASH1, SYT11, FZD4, RIDA, P3H4, LAMA2, SNIP1, ATP9A, COL4A4, SORD, CEBPZ, PNRC2, ENSG00000286001, PIGA,
ZNF354C, AEBP1, DCLRE1A, ZNF615, TF, SLC25A42, IQSEC3, CCDC146, HNMT, ENSG00000282034, ANKRD40, KLF7, ZNF555, CTTNBP2, TMEM14A, GAR1, HS6ST2, CHST15, ASTN1, CA12, ATXN2, MGMT, IREB2, ENSG00000290263, ANKRD39,
ZNF670, MAP4, SPIRE1, LRRK1, PHLDB1, GEM, ATP1A3, SEL1L, UTP20, LMOD2, PAK3, MIPOL1, CRYBG1, PCDHB4, ZNF786, NPC1, SPDL1, MAGT1, AP4E1, PALS2, GPNMB, GJA1, FLT4, HSPA1L, ESR1,
GFAP, GGA2, DACH1, MBOAT1, ADAM23, COBL, ST3GAL6, LYPLA1, NOXA1, HOXA3, RNGTT, GPRC5B, HERC2, CCDC15, IER3IP1, GLOD4, DTX3L, NBEAL2, SP100, ATP2A3, GPCPD1, KLHL13, SOX6, PNMA1, CARF,
POMGNT2, PSMB6, DGKA, SPRING1, SIK3, SPRY3, EMP2, ST8SIA2, VPS33A, NUS1, PI4K2A, VDAC2, PLXNB3, NCAN, RNF13, RANBP17, PIP5K1B, HEPACAM, KHDRBS2, TRMT61A, CADM3, NUBPL, INO80, PCDH8, GATA3,
MARCHF1, ZNF419, STAT5A, MOB3B, TTC21B, ATP1B2, PANK1, NRF1, FBXL16, GABRG1, HYAL2, PACSIN2, SPARCL1, PPME1, APOLD1, N4BP2, GART, CUL1, FAM219A, NABP1, TUBGCP6, ZNF554, POLR2E, PATZ1, MAML1,
ARL6, COL11A1, CDH13, SERP1, SPIN2A, ENPP2, PLXNA3, STX7, SEC31A, TBK1, LMO7, SLC9D1, ATG7, POU3F3, TRMT10B, EIF3F, CEP78, ZNF142, DZIP3, MED17, CHST10, EGR3, GAD1, SLC30A4, PAQR3,
ZNF189, C14orf119, KCNA4, SNRPN, TBC1D8B, SRR, ENSG00000272921, ST20-MTHFS, ZNF22, PAIP2, CMTM6, CLIP3, MYH7, CAND2, MATN2, SALL2, VPS53, AK5, CACNA2D3, IL17RB, HELQ, SETDB2, TSHZ1, PRKCI, DTD2,
USP6, UFD1, AASS, SENP7, STX12, DCTN1, VPS4A, PCP4L1, KCNQ5, LRRK2, ZHX3, RTKN2, BRWD3, PLS1, SESTD1, SENP8, PEX19, DENND10, B3GALT9, PTPRQ, UBE2J2, DHX57, BAMBI, ADAM22, KCNK2,
NGFR, SYP, ARHGEF12, WWC2, LMO3, NEURL4, AMMECR1L, ENSG00000285779, HSPA1B, STBD1, LDHD, AGTPBP1, GLT8D1, PIAS4, UBE2O, KIAA1958, NEK4, SNAI2, MAGED2, RSRP1, RUNX1T1, TRMT6, SDCCAG8, NMNAT2, TMEM243,
MAPK8IP1, LTO1, ZSWIM8, TARS3, SND1, NSMCE2, SNX31, AMIGO1, NIPSNAP2, B4GAT1, ATPAF1, PTPN5, MAOB, R3HDM2, PIGX, OTOGL, TRIM23, SHC3, GABRB3, CYP7B1, KCNN2, SPRTN, ITGBL1, CDC42SE2, RABGGTB,
SEPSECS, RALGAPA1, NSA2, TUBB, SLC40A1, PIK3R4, FSBP, GALNT8, ENSG00000288698, RSBN1L, SLFN12, RECK, LMBRD2, RFX3, SCRT2, LYPD6, MAP4K2, RHOBTB2, HIP1, MFGE8, ZBED8L, LRRTM2, LARP1B, VCPIP1, SORCS1,
RGS12, ANKRD16, INTS14, TMEM145, ZNFX1, KIF16B, AJAP1, ZNF610, PFKFB2, GEMIN8, TMEM131, SDHA, SORBS2, FAM234A, ENSG00000273217, HIVEP3, SGTB, TMEM51, NTM, ZNF567, STX6, ZBTB22, RFX5, OR2M5, CUL4B,
DSE, E2F8, CARTPT, MLLT6, LUZP1, S100PBP, CHAD, RABGGTA, GRIA4, GPR137C, EXOC1, ILK, MAN1A2, MINK1, DNAJA3, STC2, LRRC2, PBX2, TNXB, PLEKHM2, LOXL2, ATP11B, SMAD6, TBCD, DCUN1D1,
AIF1L, FNBP4, DCTN4, HIGD1A, SOX10, ARL17B, MEF2C, PABPC3, INSIG2, SRP68, UBR7, INTU, ST6GALNAC5, DFFB, KCNN3, VANGL2, CDC42BPA, AKT2, NOCT, VPS16, LMO4, RAB5A, SLC18B1, TCP11L2, CIBAR1,
VPS33B, BLOC1S5-TXNDC5, SERPINB1, ETNPPL, SNX11, TICRR, LEAP2, COG4, HMGCS1, ENSG00000272772, ITGB6, ENSG00000266302, NAXD, PLCD3, PIP5K1A, NOS1AP, ADGRA2, ERCC6, MYOM2, ZMYM4, BLM, UBP1, MBTPS1, PER1, SUPT7L,
THOC7, UQCRB, SLC12A2, GK5, PLCB1, CAB39, BICRA, MICB, CEP192, IDH2, SRSF6, PROS1, AFF3, RADX, LANCL3, SNAP91, SENP2, NEDD4, BKGD, CSDC2, ANGPTL2, REEP5, BARD1, GNPNAT1, MAP3K5,
THBS3, SLC16A6, HPS6, BUD23, RYR2, DAZAP1, AGFG1, KCTD12, FUNDC1, IKBKG, ENSG00000286235, VPS11, THBS2, BSG, CCNG1, PRMT6, ZNF669, PCDH18, LY6K, SH3D19, IFT22, ARHGEF26, DUS4L-BCAP29, STUB1, RBM34,
PLEKHA5, CD34, IL6, SEC14L1, NR2C2, CAMKV, PRKAB2, TTLL11, RORB, MAGI3, HEMK1, ENSG00000284341, PDK1, ECHDC1, SERPINI1, GPR21, ARLN, ATP1B3, RPP25, FSTL5, MAGOHB, CGRRF1, EPS15, IDH3B, MAP3K9,
APAF1, RTRAF, CRELD1, HS3ST5, NDUFS5, AMN1, P3R3URF-PIK3R3, NME6, UEVLD, SGPP1, RIOX1, TMEM132D, RETREG1, DLG3, AGPAT4, CTTNBP2NL, ACTC1, PTGFR, GALNT5, PHF20L1, NOG, GNAQ, ALDH1L2, DCP1B, ENSG00000288721,
KDM2B, ENSG00000285130, ZNF841, DIPK1A, NOM1, BMERB1, DIRAS2, CLPB, COG2, CHGB, ADSS2, AFG1L, COLGALT1, MDH1, KLF4, AUTS2, SLC25A1, HERC4, FBLN1, ACAP2, CIAO1, SLC35G2, VDAC3, LHPP, SPOCK1,
TBC1D23, STAT3, SLC23A2, MRPL20, ANGEL1, FRG1, PRTG, MIEF1, RAMAC, PPP1R16B, CASP6, DOCK11, GRAMD1A, HSPG2, GPR85, PKIB, ZC2HC1A, ENSG00000267561, SEZ6L, APBB2, SPINDOC, EMP1, DNAAF9, SLC25A17, MGAT4B,
RASGRF2, MSANTD7, KIF21A, ENSG00000259529, VPS41, PARK7, RRAGC, KIF11, HTRA1, CDK1, CDCA7L, CHRDL1, FAM43B, PCDHA6, PHF19, ZNF792, MGAT5, ENSG00000291313, CYP4V2, KAT5, CRNKL1, PDCD6, ENSG00000288725, PPP1R3F, CNKSR2,
OTUD1, TENM4, SLC38A9, TENM1, WDR7, MARCHF4, PLPBP, VAMP4, TUT4, CACNA1E, ZXDB, BBIP1, TGFB1I1, VPS8, MPP4, ZKSCAN3, PLBD2, PRKAR2B, FBXO34, CTXN3, ENSG00000258989, LRP8, ENAH, KIAA2012, EBF1,
ADGRG6, LYPD6B, PHC3, GPRASP2, GABRA1, TBCE, COCH, POLR3B, CLIC4, SNRPE, IGFBP2, ENSG00000283515, RPS3, PRIM1, PPP3CC, CAMK2B, PTK2B, PJA1, IL1RAP, MAP6, SHMT2, MZF1, SEPTIN7, TAF10, ZNF454,
RIMKLA, HRH2, ADGRL4, ZDHHC17, TSPAN13, MAT2A, TLR4, ZBTB25, PTGDS, CDC20, TBC1D17, ICA1, NUDT10, MRPS30, LZTFL1, DZIP1, TMEM268, CNDP1, SPATA33, COQ10B, FANCI, NUDT1, CAMKK2, PARP8, CCT7,
INTS5, CMPK1, ZNF700, STK10, RHOV, MTUS1, SPAG9, NKIRAS1, PPP2R5A, CALN1, CILK1, HNRNPD, TRMT44, CCPG1, CKAP2, ALDH18A1, DIRAS1, NAA25, SNAPC5, SLITRK3, DGLUCY, KSR2, DYNLT1, PCDHAC2, PAK1IP1,
SYNE3, CASC3, IER5, SLC39A1, FAM114A1, ENSG00000267228, TBC1D19, KLHL31, VWA8, NGLY1, AFF2, UACA, TMEFF1, SNAP23, ANKRD44, SHANK1, CLEC4E, PLA2G4C, BCL7A, SENP5, COL18A1, JAK1, SLC9A2, CTSO, TEAD1,
CHST7, PURB, FKBP15, YME1L1, SCHIP1, NECAP1, RAB18, KDM3A, GUCY1A2, PPP2R5E, MTARC2, ARHGAP11B, RALYL, CWC15, ECI2, AMPD2, SUOX, EXOC6, SHANK2, GLI3, IMPDH1, VPS45, SYNRG, FAM221A, RASGRP1,
RNF182, DNAJC1, ZC3H18, AEBP2, NME4, ADGRB2, LRRC28, TRAK1, ZNF764, RAB4B-EGLN2, SSBP3, GALK2, TRAPPC11, CEP85L, MAP3K6, DLGAP2, FZD2, KLHL7, UGDH, HES5, NNAT, KBTBD11-OT1, CHST6, C1QC, SULF1,
NDUFAF1, CRIPT, SEL1L3, NRG1, TM2D3, PIK3C2B, NOSTRIN, FMNL2, ACOT2, MAST4, TTYH3, NUP98, ZKSCAN5, ABTB3, DIS3, PRRG3, GRIN1, KCNMB4, FAM181B, SLC17A7, ACTR1B, CACNG7, LSM14B, SEMA6A, UBE2J1,
STAG1, EXOC3, TARBP1, ATIC, LYRM7, MAP2K6, ANKRD63, CPLANE1, CDS2, AMIGO2, ABCB10, DFFA, ADAMTS1, TOGARAM1, RGS6, CEP68, PPIB, ACO2, PRKAR1B, MAP3K1, PPRC1, USP47, USP40, NPHP3, ADRB2,
ANP32A, SH3GL2, NPNT, SCAMP3, CFH, GPR151, VAV3, SLC6A14, MTURN, RNF168, TXNIP, ADAM12, LRP6, MMRN2, ENSG00000284952, TOX, CEP43, ENSG00000275163, ADAM10, OXSM, FBH1, ZNF736, LYN, PCDH19, FUNDC2,
LANCL2, NOL9, ZFYVE27, KLHL8, SPATA24, AFP, HARS1, NKAIN2, NIPBL, FAM47E-STBD1, CLTCL1, PNPLA4, CTSD, CDH22, ENTPD6, LRWD1, TMPRSS7, PAK2, TMEM41B, RAC1, TAF2, ORC5, FCRLB, DNM1L, FDFT1,
HEBP1, NUDCD3, TOMM22, FGD6, AGRN, SLC41A3, KNL1, YIF1A, CD36, ALDOA, PAMR1, KLHDC9, CD320, TOX3, SPON1, MRPL38, UNC80, KIF5A, NUP210L, SMARCC1, TRIM37, UBE4B, VAV2, CPLX1, ACADVL,
SOS2, FOLR2, ADARB1, CSNK2A3, RNF146, GBP2, PCDHAC1, SSBP2, SKIDA1, PDE3B, HSD11B1, AIMP2, ZNF891, PMPCB, RCAN2, CUEDC1, KLHL2, TSTD2, CAVIN2, ZNF16, SIPA1L2, TSLIG2, FRRS1L, ZNF740, CACNA1D,
NADK2, OSBPL10, ZNF138, PTPRR, ZNF445, SREBF2, ZFP91-CNTF, CSPG4, PTGS2, NAPB, SLC2A1, ENSG00000284946, TUSC1, UQCC3, SEZ6, SLC22A5, ZNF626, CKMT2, ATL3, ADGRL3, GFRA1, PDS5A, ZHX2, PCGF5, ENSG00000285932,
CHGA, ERMP1, GPR3, PHF14, RPGR, EFNA5, MAP7, RYBP, GAD2, CCZ1, STXBP5L, PDE8A, CD93, DCAF17, GNG7, SNTB1, PLCE1, SYPL1, ACAD10, MRS2, KRAS, ZC3H11A, RPTOR, RAB8A, SNAPIN,
TLN2, CAP2, ARL1, HMGB3, CAD, GTF2H1, TRAFD1, LAMC3, RRAGA, BMP1, NIPSNAP3B, USP1, BANP, KRT1, ENSG00000288550, SKP1, SYNPO2, CCZ1B, RHOC, EIF4EBP1, ACP1, TRABD, TRPM3, ENSG00000260272, RAB3C,
TSLIG3B, YTHDC2, PSD4, SIAH2, MAPKAPK5, ADGRB3, SVIL, BOD1L1, ADSL, ESYT2, PAPLN, NUMB, PLEKHA2, LMAN2L, ZNF160, ARF6, JADE3, ST6GALNAC6-1, JAKMIP2, CACNA1H, STAC, PRLR, SPAST, SOCS4, FGB,
NCALD, FAM20C, MYBL1, LRRC49, PIGK, NPTX2, ZNF382, ABRAXAS2, BBS1, GPR63, USP14, ARB2A, MTREX, UTY, MOSPD1, CRYL1, AQP4, KY, BTBD8, TMTC3, GPRASP1, PRRC2C, DERA, SEC23B, ZNF611,
DPF2, ENSG00000289694, SLC15A2, STEEP1, CD53, RBIS, RAB25, ZNF41, WDR76, MRPL39, LUC7L2, DCLK2, RHOA, RNF169, DAAM2, PDLIM7, LARP6, VEPH1, ELP1, HTR2C, RTL10, ZER1, KBTBD6, EPB41L3, KIF1A,
CCDC112, AZIN2, ZNF821, CLN5, BMP4, SNW1, OTOF, ASAH1, PFKL, SLC7A3, CTNNBIP1, CASD1, KCTD17, SERTAD1, AGAP2, NAP1L4, GMFB, HAPLN4, PDE1A, CRYM, FBLN7, IRGQ, CA2, PSMA6, UNC13B,
C1QL3, KCNT2, NUP107, IDS, ELF3, PDE7B, IVNS1ABP, TRPC4, INTS8, NLGN4X, ZNF816, ZNF74, FOXP2, GLRA2, NDUFA1, NCOA1, RELN, RASGEF1B, ID2, CPS1, MOSPD2, KNDC1, ZNF460, PCYT2, ZNF587,
DYNLT5, ENSG00000288520, CRYZ, SMG6, RUVBL2, PTN, SEM1, ZNF845, PREP, SMIM17, RRAGB, IPCEF1, KLHL17, ERCC4, BLMH, TYSND1, GRIA2, PCLO, TMEM178B, CELF5, GRIK3, ST8SIA4, C3AR1, ABAT, MGAT5B,
QSOX2, KLHL36, MICAL2, KIF3C, RBM24, FECH, ENSG00000283761, CEMIP, ARNT, RETREG2, EIF4E, JPH1, ST8SIA3, THRB, SINHCAF, SLF2, SLC39A9, ADCY9, COL5A2, PDE10A, RAB30, ENSG00000288695, RPL9, GFM2, ZDBF2,
GTF2H5, A2M, ENSG00000284989, PCNT, ZKSCAN8, SEC63, SSTR1, TBCCD1, TIMM17B, CWC22, APMAP, RAB6D, PLEKHA8, IGIP, MATR3, ENSG00000255639, RAPGEF5, EOMES, CDKN2C, YTHDC1, FADS6, ATP6V1G2-DDX39B, RANBP9, GDA, IQGAP3,
GRIA3, RIT2, INTS6, CATSPERT, PCDHGB4, RECQL, POFUT2, ZBTB11, PRP4K, ENSG00000257341, EIF4H, ZNF713, NCDN, DCTN6, ZNF268, BTAF1, ANKHD1, DGCR2, SYN1, PLXNA4, CAPN15, BICD1, TTC39C, TM9SF1, ZNF224,
TMEM38B, MALT1, CRYBG3, GYG1, KCNC3, ZBTB5, MSRB1

Targets supported by HITS-CLIP, Luciferase Reporter Assay, PAR-CLIP, Western Blot, qCLASH (1):
- NLK (nemo like kinase)

Targets supported by HITS-CLIP, PAR-CLIP (2573):
AAK1, AARS1, AASDHPPT, ABCA1, ABCE1, ABCF2, ABHD10, ABHD13, ABHD17B, ABHD2, ABI1, ABL2, ACAT2, ACBD3, ACBD6, ACIN1, ACLY, ACOX1, ACSL1, ACSL4, ACTB, ACTG1, ACTR3, ACTR8, ACVR1B,
ACVR1C, ACVR2A, ADAM17, ADAM9, ADAMTS3, ADAR, ADCY3, ADD1, ADD3, ADGRF5, ADGRV1, ADIPOR1, ADIPOR2, ADK, ADM, ADNP, ADNP2, ADRB1, AFAP1, AFF1, AFF4, AFG2B, AGAP1, AGGF1, AGL,
AGO2, AGO3, AGO4, AGPAT5, AGPS, AHCTF1, AHCY, AHCYL1, AHDC1, AHNAK2, AJUBA, AK9, AKAP1, AKAP10, AKAP11, AKAP13, AKAP5, AKAP8L, AKIRIN1, AKT1, ALAD, ALAS1, ALDH5A1, ALG14, ALG8,
ALG9, ALKBH5, ALMS1, AMBRA1, AMD1, AMOTL2, ANGEL2, ANKHD1-EIF4EBP3, ANKIB1, ANKRA2, ANKRD10, ANKRD13A, ANKRD13C, ANKRD17, ANKRD26, ANKRD50, ANKS1A, ANKZF1, ANO10, ANP32E, ANTXR1, ANXA1, ANXA7, AP1AR, AP1G1,
AP1S2, AP2A1, AP2B1, AP3B1, AP3D1, AP3M1, AP3M2, AP4B1, AP5B1, APC, API5, APLP2, APOL2, APOL6, APP, APPL1, APPL2, ARCN1, ARF1, ARF4, ARFGEF1, ARFGEF2, ARFGEF3, ARGLU1, ARHGAP1,
ARHGAP11A, ARHGAP12, ARHGAP18, ARHGAP21, ARHGAP35, ARHGAP5, ARHGEF19, ARHGEF7, ARHGEF9, ARID1A, ARID2, ARID4A, ARID5B, ARIH1, ARIH2, ARK2N, ARL5A, ARL5B, ARL8B, ARMC1, ARMC8, ARPC2, ARPP19, ARRDC4, ARSB,
ASAP1, ASB8, ASCC3, ASF1A, ASF1B, ASH1L, ASPH, ASPM, ASXL1, ASXL2, ASXL3, ATAD1, ATAD2, ATE1, ATF1, ATF2, ATF3, ATF7IP, ATG13, ATG2B, ATMIN, ATN1, ATOSB, ATOX1, ATP1B1,
ATP2A2, ATP2B4, ATP5F1A, ATP5F1B, ATP5PB, ATP6V0B, ATP6V0E1, ATP6V1A, ATP6V1B2, ATP6V1H, ATP8A1, ATP8B1, ATR, ATRAID, ATRN, ATRX, ATXN1, ATXN10, ATXN1L, ATXN7L3, ATXN7L3B, AUP1, AURKA, AVL9, AXL,
AZI2, B3GALT2, B3GNT2, B4GALT6, BABAM2, BAG3, BAG4, BAG6, BAHD1, BAK1, BAP1, BAZ1A, BAZ1B, BAZ2A, BAZ2B, BBS10, BBX, BCAT1, BCAT2, BCL11A, BCL11B, BCL2L1, BCL2L13, BCL2L2, BCL9,
BCL9L, BCLAF1, BCOR, BCR, BDP1, BECN1, BICD2, BICRAL, BIRC3, BIRC6, BLOC1S5, BLTP1, BLTP2, BLTP3A, BLTP3B, BLVRB, BLZF1, BMI1, BMS1, BNC2, BNIP2, BPNT2, BPTF, BRAF, BRAP,
BRD1, BRD2, BRD4, BRI3BP, BRWD1, BSDC1, BTBD7, BTG1, BUB3, BYSL, BZW1, C11orf24, C19orf12, C21orf91, C2CD2, C2CD5, C4orf46, C5orf15, C5orf24, C6orf136, C6orf62, CACHD1, CACNB2, CACUL1, CACYBP,
CALD1, CALM2, CALM3, CALR, CAMSAP2, CAMTA1, CANT1, CANX, CAPN1, CAPRIN1, CARS1, CASK, CASP3, CAST, CBL, CBLL1, CBX4, CBX5, CBX6, CCAR1, CCAR2, CCDC117, CCDC126, CCDC186, CCDC25,
CCDC47, CCDC50, CCDC6, CCDC71L, CCDC85C, CCDC88C, CCDC90B, CCDC93, CCNB2, CCND1, CCND2, CCND3, CCNI, CCNJ, CCNK, CCNQ, CCSER1, CCSER2, CCT2, CCT4, CCT5, CCT6A, CCT8, CD24, CD2AP,
CD4, CD46, CD59, CD69, CD9, CDC23, CDC27, CDC42, CDC42SE1, CDC50A, CDC5L, CDC6, CDC73, CDH1, CDK12, CDK14, CDK16, CDK5R1, CDK6, CDK8, CDK9, CDKL5, CDKN1A, CDR2L, CDT1,
CDV3, CEBPB, CEBPG, CELF1, CELSR2, CELSR3, CEMIP2, CENPF, CENPO, CENPV, CENPX, CEP135, CEP152, CEP20, CEP350, CEP41, CEP55, CEP85, CERK, CERS2, CERS6, CFAP263, CFL2, CGN, CHCHD10,
CHCHD3, CHD2, CHD3, CHD4, CHD6, CHD7, CHD8, CHD9, CHERP, CHKA, CHM, CHML, CHMP2A, CHMP3, CHMP7, CHP1, CHRNG, CHTF8, CHURC1, CIAO2A, CIP2A, CIT, CITED2, CIZ1, CKAP2L,
CKAP5, CLCN3, CLCN5, CLIC1, CLIC5, CLIP1, CLK1, CLK3, CLOCK, CLPP, CLU, CMAS, CMBL, CMC2, CMC4, CMIP, CMTR2, CNBP, CNEP1R1, CNIH1, CNNM2, CNNM4, CNOT1, CNOT6, CNOT6L,
CNST, COG3, COL12A1, COL19A1, COL3A1, COL4A1, COL4A5, COPA, COPB1, COPG1, COPS2, COPS6, COQ8A, COQ9, CORO1C, COX20, COX6B1, COX7C, COX8A, CPD, CPEB2, CPEB3, CPEB4, CPNE3, CPNE8,
CPSF2, CPSF6, CPSF7, CPTP, CRACD, CRBN, CREB3L2, CREB5, CREBBP, CREBL2, CRELD2, CREM, CRIM1, CRKL, CSDE1, CSE1L, CSMD3, CSNK1A1, CSNK1D, CSNK1G1, CSNK1G3, CSNK2A1, CSPG5, CSTF1, CSTF2T,
CSTPP1, CTCF, CTDSPL, CTDSPL2, CTNNB1, CTNND1, CTR9, CTSB, CTTN, CUL2, CUL4A, CUL5, CUX1, CWC25, CXCL5, CXCL8, CXXC4, CXXC5, CYB5D1, CYB5R1, CYFIP1, CYFIP2, CYLD, CYRIB, DAB2IP,
DAG1, DAPK1, DBF4, DBR1, DBT, DCAF1, DCAF12, DCAF15, DCAF7, DCAF8, DCC, DCLRE1B, DCP2, DCPH1, DCTN2, DCTN3, DCUN1D4, DDB1, DDHD1, DDHD2, DDIT3, DDX17, DDX18, DDX24, DDX39B,
DDX3Y, DEDD, DEK, DENND11, DENND1B, DENND4B, DENND5A, DERL1, DESI1, DGKE, DHRS7, DHX15, DHX30, DHX33, DHX36, DHX8, DIAPH3, DICER1, DIS3L, DISP1, DKK1, DKK3, DLGAP1, DLGAP5, DLST,
DMXL1, DMXL2, DNA2, DNAAF2, DNAJA1, DNAJA2, DNAJB11, DNAJB12, DNAJB9, DNAJC13, DNAJC14, DNAJC27, DNAJC3, DNAJC30, DNMT1, DNMT3B, DOCK10, DOCK5, DOCK7, DOCK9, DOP1A, DORIP1, DPP8, DPY19L4, DPYSL2,
DR1, DROSHA, DSC2, DSCC1, DSEL, DSG2, DSP, DST, DSTN, DSTYK, DTX2, DTX4, DUSP1, DUSP10, DUSP19, DUSP6, DVL3, DYNC1H1, DYNC2LI1, DYNLL2, DYRK1A, DYRK2, E2F3, E2F4, EAF1,
EARS2, ECPAS, ECT2, EDEM1, EDEM3, EDIL3, EEA1, EED, EEF1A1, EEF1G, EEF2, EEF2K, EFNB2, EFR3B, EGFR, EGLN2, EGR1, EHBP1, EHBP1L1, EHD1, EHMT1, EHMT2, EID1, EID2B, EIF1,
EIF1AX, EIF3A, EIF3E, EIF3I, EIF3L, EIF4G2, EIF5, EIF5AL1, ELAVL1, ELF1, ELFN2, ELK3, ELMOD2, ELOA, ELOB, ELOVL4, ELP3, EMC4, EML4, EMSY, ENO1, ENPP4, ENSG00000263020, ENSG00000270299, ENSG00000282988,
ENTPD1, ENTPD4, ENTPD7, EP300, EPB41, EPB41L1, EPB41L2, EPB41L4B, EPC1, EPCAM, EPG5, EPHB6, EPM2AIP1, EPRS1, ERAL1, ERC1, ERCC3, EREG, ERGIC1, ERGIC2, ERLIN2, ERO1A, ESCO1, ESRP1, ESRRG,
ETF1, ETFA, ETV3, EVI5, EXO1, EXOC5, EXOC6B, EXOC8, EXT2, EYA3, EZH1, EZH2, FAF1, FAF2, FAIM, FAM111A, FAM111B, FAM117B, FAM120A, FAM135A, FAM168B, FAM169A, FAM171B, FAM184A, FAM199X,
FAM220A, FAM222B, FAM241A, FANCM, FASN, FAT1, FAT4, FAU, FBN1, FBRSL1, FBXL19, FBXL20, FBXL4, FBXL5, FBXO11, FBXO21, FBXO30, FBXO33, FBXO41, FBXO7, FBXW11, FBXW2, FBXW7, FEM1B, FEM1C,
FEN1, FER, FGD4, FGF13, FGF2, FGF9, FHIP1A, FHIP1B, FHIP2A, FHL1, FHL2, FHL3, FIBP, FIGNL1, FKBP1A, FKBP4, FKBP5, FKBP9, FLAD1, FLNA, FLVCR1, FMN2, FMNL3, FMR1, FN1,
FNBP1L, FNDC3A, FNDC3B, FNIP2, FOS, FOSL2, FOXA1, FOXJ3, FOXM1, FOXN2, FOXN3, FRMD6, FRRS1, FRS2, FRYL, FSTL1, FTSJ3, FUBP3, FUS, FZD3, FZD6, FZR1, G2E3, G3BP1, G3BP2,
GAA, GAB1, GABARAPL1, GABARAPL2, GABPA, GABPB1, GABRQ, GALNT3, GALNT7, GAN, GANAB, GATA6, GATAD1, GATAD2B, GATC, GATM, GBA1, GBP3, GCLM, GDAP1, GDE1, GDF11, GDF15, GEMIN2, GET3,
GFOD1, GFPT1, GFPT2, GFUS, GGNBP2, GHITM, GHR, GID4, GINM1, GIPC1, GJC1, GLCCI1, GLG1, GLIPR1, GLRX2, GLS, GLUL, GLYR1, GMCL1, GMPPB, GNG5, GNPAT, GNPTAB, GNS, GOLGA1,
GOLGA3, GOLGA4, GOLGA8A, GOLGB1, GOLIM4, GOLPH3L, GOLT1B, GPATCH11, GPATCH8, GPBP1, GPBP1L1, GPD2, GPHN, GPI, GPR180, GPRC5A, GPRIN3, GRAMD1B, GRAMD2B, GRB10, GREB1L, GRHL2, GRPEL2, GRSF1, GSK3A,
GSK3B, GSKIP, GSPT1, GSTP1, GTF2A1, GTF2I, GTF3C1, GTF3C4, GUCD1, GUCY1A1, GXYLT1, H1-0, H1-2, H1-5, H2AC12, H2AC4, H2AX, H2BC9, H3C11, H4C4, HACD3, HACL1, HADHB, HAPLN1, HAPSTR1,
HAS2, HAUS8, HBP1, HCN2, HCN3, HDHD2, HDIP1, HDLBP, HEATR1, HEATR6, HECTD1, HECTD3, HEG1, HELLS, HERC1, HERPUD2, HGF, HGSNAT, HIBADH, HIC2, HIF1A, HINT3, HIPK1, HIPK3, HIVEP1,
HIVEP2, HK1, HLA-DRA, HLA-E, HLTF, HMBOX1, HMCN1, HMGB1, HNRNPA0, HNRNPDL, HNRNPH2, HNRNPH3, HNRNPK, HNRNPM, HNRNPR, HNRNPUL1, HOXA5, HOXC8, HP1BP3, HS2ST1, HSD17B12, HSDL1, HSP90AA1, HSP90B1, HSPA4,
HSPA4L, HSPA8, HSPA9, HSPD1, HSPH1, HTATIP2, HUWE1, HYCC2, HYOU1, IARS1, IARS2, IBTK, ICE1, IDH1, IDI1, IFFO2, IFI30, IFIH1, IFIT2, IFNAR2, IFRD1, IGF1R, IGF2BP3, IGF2R, IGSF8,
IKZF1, IKZF2, IKZF4, IL10RB, IL1B, IL33R, IL6ST, ILF3, ILRUN, IMP4, ING1, ING2, INIP, INO80D, INPP4B, INSIG1, INTS1, INTS15, INVS, IP6K1, IP6K2, IPMK, IPO5, IPO7, IPO8,
IPO9, IQGAP2, IQSEC1, IRF2BPL, IRS1, IRS2, IRX2, ISCA1, ISCU, ITGA2, ITGA5, ITGA6, ITGA8, ITGAV, ITGB1BP1, ITGB4, ITGB8, ITM2A, ITM2B, ITPR1, ITPR2, ITPR3, ITSN2, JADE1, JADE2,
JAG1, JARID2, JMY, KANSL3, KAT2A, KAT6A, KAT6B, KAT8, KBTBD2, KBTBD4, KBTBD8, KCMF1, KCNAB2, KCTD15, KCTD20, KCTD3, KDM4A, KDM5B, KDM6A, KDM6B, KDM7A, KHNYN, KIAA0232, KIAA1671, KIDINS220,
KIF18B, KIF1C, KIF20A, KIF23, KIF24, KIF2A, KIF3B, KIF4A, KIFAP3, KITLG, KLC2, KLF11, KLF12, KLF16, KLF2, KLF3, KLF5, KLF6, KLHDC10, KLHDC3, KLHL11, KLHL14, KLHL15, KLHL42, KLHL5,
KMT2A, KMT2B, KMT2D, KMT2E, KMT5B, KNTC1, KPNA1, KPNA4, KPNA6, KPNB1, KRR1, KRT19, LACTB, LAMB1, LAMB2, LAMC1, LAMP2, LAMTOR2, LAPTM4A, LAPTM4B, LARGE2, LARP1, LARP4B, LASP1, LATS1,
LATS2, LBR, LCLAT1, LCOR, LCP1, LDHA, LDLRAD4, LEMD3, LEO1, LEPROT, LETM1, LGALS1, LGALS3, LGALS3BP, LGR4, LHFPL2, LIMA1, LIN54, LIN9, LINS1, LIPA, LLPH, LMAN1, LMBR1, LMBR1L,
LMNA, LMNB1, LMTK2, LNPEP, LOC112694756, LOC128125822, LOX, LPGAT1, LPP, LRCH1, LRCH3, LRFN1, LRIG1, LRP10, LRP2, LRPPRC, LRRC58, LRRC8B, LRRC8D, LRRCC1, LRRN1, LSM14A, LTA4H, LTAP1, LTBP1,
LTBP3, LTN1, LYAR, LYRM4, M6PR, MACF1, MACROH2A1, MAD2L1, MADD, MAFG, MAGED1, MAGI1, MAK16, MAL2, MAN2A1, MANF, MAP1B, MAP1S, MAP2K4, MAP2K7, MAP3K13, MAP3K2, MAP3K21, MAP4K3, MAP4K4,
MAP4K5, MAPK14, MAPK1IP1L, MAPK8, MAPK8IP2, MAPRE2, MARCHF5, MARCHF6, MARCHF7, MARCHF8, MARCKS, MARF1, MARK1, MARS1, MATCAP2, MAU2, MAVS, MAZ, MB21D2, MBD6, MBIP, MBNL1, MBOAT2, MBOAT7, MBTD1,
MBTPS2, MCM2, MCM4, MCM6, MCMBP, MCU, MDN1, MEAF6, MED13, MED13L, MED19, MED25, MED29, MED31, MED7, MEF2A, MEF2D, MEGF10, MEGF8, MEGF9, MET, METAP1, METAP2, METTL2B, MFAP1,
MFAP3L, MFF, MFHAS1, MGA, MGAT4C, MIA3, MICAL3, MICU1, MID1, MIER1, MIER3, MINDY2, MIOS, MIS12, MITF, MKI67, MKLN1, MKNK2, MKRN1, MLC1, MLLT10, MMADHC, MMD, MMGT1, MMP16,
MMS19, MNT, MOAP1, MORC2, MORC3, MORF4L1, MORF4L2, MPHOSPH10, MPHOSPH8, MPRIP, MPV17, MRE11, MRFAP1, MRFAP1L1, MRGBP, MRPL3, MRPL30, MRPL35, MRPL42, MRPS21, MRPS25, MRPS27, MRPS35, MRRF, MRTFB,
MSH2, MSH6, MSI2, MSL1, MSL2, MSL3, MT-CO2, MT-CYB, MT-ND4, MTA2, MTCL2, MTDH, MTF1, MTF2, MTFR1L, MTHFD1L, MTHFD2, MTIF2, MTMR10, MTMR12, MTMR3, MTMR4, MTMR9, MTOR, MTPN,
MTR, MTX3, MYB, MYBL2, MYCBP, MYCBP2, MYCN, MYH10, MYH9, MYL12A, MYL12B, MYLIP, MYNN, MYO18A, MYO1B, MYO1D, MYO5A, MYO6, MYOF, N4BP2L2, NAA15, NAA16, NAA38, NAA50, NAB1,
NAB2, NABP2, NANP, NARS1, NAT10, NAV1, NAV2, NBAS, NCAPD2, NCAPG, NCAPG2, NCBP1, NCBP2, NCBP3, NCK2, NCOA2, NCOA3, NCOA6, NDC1, NDUFA5, NDUFB10, NDUFC2, NDUFS4, NDUFS6, NECTIN2,
NEFH, NEFL, NEK7, NELFCD, NEO1, NETO1, NETO2, NF1, NF2, NFAT5, NFATC1, NFATC2IP, NFATC3, NFE2L1, NFE2L2, NFIA, NFIB, NFIC, NFS1, NFX1, NFYA, NFYB, NHERF2, NHLRC2, NHLRC3,
NHS, NHSL2, NIBAN1, NIBAN2, NID1, NIN, NIPA2, NIPAL3, NIPSNAP3A, NKX3-1, NLGN1, NMT1, NOAZFP, NOL11, NOL4L, NOLC1, NONO, NOP2, NOP56, NOP58, NOP9, NOTCH1, NOTCH2, NOVA1, NPM3,
NPRL3, NPTN, NPTX1, NR1D2, NR2F1, NR3C1, NR3C2, NRAS, NRBP1, NRIP1, NRXN3, NSD1, NSD2, NSD3, NSF, NSUN4, NT5C2, NT5DC3, NT5E, NUAK1, NUCKS1, NUDT12, NUDT3, NUDT9, NUFIP2,
NUMBL, NUP153, NUP155, NUP160, NUP205, NUP50, NUP58, NUP93, NUSAP1, NUTF2, NXT1, OAZ2, OGDH, OGFOD1, OGT, OLFM1, ONECUT2, OPA1, ORMDL1, OS9, OSBP, OSBPL11, OSBPL8, OSBPL9, OSER1,
OSMR, OTUD3, OTUD5, OTUD7B, OVOL1, OXA1L, OXR1, OXSR1, P3H3, P4HB, PABPC1, PABPC4, PABPN1, PAF1, PAFAH1B1, PAFAH1B2, PAG1, PAICS, PAIP1, PALLD, PALM2AKAP2, PALS1, PAM, PANX1, PAPOLA,
PAPSS2, PARD3B, PARP14, PARP2, PATL1, PAWR, PAX9, PAXIP1, PBLD, PBRM1, PCBP1, PCBP2, PCDH1, PCDH7, PCDH9, PCDHA9, PCDHB11, PCF11, PCGF2, PCGF3, PCGF6, PCM1, PCNA, PCNX1, PCNX3,
PCSK5, PCYT1B, PDCD10, PDCD4, PDCD6IP, PDE12, PDE3A, PDE4B, PDE4D, PDE4DIP, PDE8B, PDHB, PDIA3, PDIA4, PDPR, PDS5B, PDXK, PDZD8, PEAK1, PEBP1, PEF1, PEG10, PELI1, PER2, PERP,
PEX11B, PEX26, PEX5, PEX5L, PFAS, PFKFB3, PFKFB4, PFKM, PFKP, PGBD2, PGK1, PGRMC2, PHACTR4, PHAX, PHF12, PHF13, PHF20, PHF6, PHGDH, PHIP, PHLDA1, PHLDB2, PHLPP2, PHTF1, PHTF2,
PI4K2B, PIAS1, PIAS2, PIGS, PIGW, PIK3AP1, PIK3CA, PIKFYVE, PIM1, PIP4K2A, PIP4K2C, PIP4P1, PITPNA, PJA2, PKD1, PKD2, PKM, PKN2, PLAA, PLAG1, PLAGL1, PLAU, PLCB4, PLCXD1, PLEC,
PLEKHA1, PLEKHA3, PLEKHB2, PLEKHG3, PLEKHM1, PLEKHM3, PLP2, PLPP1, PLRG1, PLXNB2, PMEPA1, PNISR, PNN, PNP, PNPO, POC1B-GALNT4, PODXL, POFUT1, POGZ, POLK, POLQ, POLR1A, POLR1B, POLR1F, POLR2B,
POLR2I, POLR3G, POP1, POP4, POP7, POPDC1, POU2F1, PPARGC1B, PPAT, PPFIA1, PPIP5K2, PPM1A, PPM1D, PPP1CB, PPP1CC, PPP1R10, PPP1R11, PPP1R12A, PPP1R12B, PPP1R13B, PPP1R15B, PPP1R2, PPP1R37, PPP1R3B, PPP1R3D,
PPP1R8, PPP2CA, PPP2R1A, PPP2R2D, PPP2R5C, PPP2R5D, PPP3CB, PPP4R1, PPP4R2, PPP4R3A, PPP5C, PPP6C, PPP6R3, PPT2, PPTC7, PRDM1, PRDM2, PRDM4, PRDX3, PRDX5, PREB, PREPL, PRICKLE1, PRKAA1, PRKAA2,
PRKAG1, PRKAR1A, PRKAR2A, PRKCD, PRKCE, PRKDC, PRKX, PRMT3, PRMT5, PRNP, PROSER1, PRPF38A, PRPF38B, PRPF39, PRPF8, PRPSAP1, PRRC1, PRRC2A, PSAP, PSEN1, PSENEN, PSIP1, PSMA2, PSMA4, PSMA7,
PSMB1, PSMB4, PSMC2, PSMC3, PSMC3IP, PSMD1, PSMD12, PSMD14, PSMD2, PSMD4, PSMD5, PSMD6, PSME4, PTAR1, PTBP1, PTBP3, PTCD1, PTCD3, PTCH1, PTDSS1, PTEN, PTER, PTGER4, PTGES2, PTGFRN,
PTGR3, PTP4A2, PTPMT1, PTPN14, PTPN23, PTPN3, PTPN9, PTPRC, PTPRF, PTPRJ, PTPRK, PUF60, PUM1, PUM2, PURA, PURG, PWP1, PWWP2A, PXK, PXMP4, PXN, PYGO2, QARS1, QDPR, QKI,
QRICH1, QSER1, QSOX1, RAB10, RAB11FIP1, RAB11FIP3, RAB12, RAB1A, RAB21, RAB22A, RAB23, RAB2A, RAB33B, RAB3B, RAB3GAP1, RAB3GAP2, RAB5B, RAB5C, RAB6A, RAB6B, RAB7A, RAB8B, RABEP1, RABGAP1L, RABGEF1,
RACGAP1, RACK1, RAD18, RAD21, RAD23B, RAD54B, RAD54L2, RAE1, RALA, RALGPS2, RAN, RANBP2, RANBP3, RANBP6, RAP2A, RAPGEF1, RAPGEF2, RAPGEF6, RARS1, RASA1, RASSF3, RBAK, RBBP6, RBL1, RBM10,
RBM12B, RBM15B, RBM23, RBM26, RBM3, RBM39, RBM4, RBM42, RBM47, RBM5, RBMS2, RBSN, RC3H2, RCC1, RCC2, RCHY1, RCN2, RCOR1, RCOR3, RDH10, RECQL5, REEP3, REL, REPIN1, REV1
